Organism: Homo sapiens
Source: Harmonizome dataset GO Biological Process Annotations 2023
Set type: biological process
Association: gene-biological process associations from curated gene annotations
Measurement: association by literature curation

Genes (16):
- LDLR (low density lipoprotein receptor)
- IAPP (islet amyloid polypeptide)
- VBP1 (VHL binding protein 1)
- CHRNA7 (cholinergic receptor nicotinic alpha 7 subunit)
- CLU (clusterin)
- CRYAB (crystallin alpha B)
- PFDN2 (prefoldin subunit 2)
- PSEN1 (presenilin 1)
- PFDN1 (prefoldin subunit 1)
- APP (amyloid beta precursor protein)
- PFDN5 (prefoldin subunit 5)
- APOE (apolipoprotein E)
- PFDN6 (prefoldin subunit 6)
- USP8 (ubiquitin specific peptidase 8)
- TREM2 (triggering receptor expressed on myeloid cells 2)
- PFDN4 (prefoldin subunit 4)

Gene set: regulation of amyloid fibril formation
Link: http://amigo.geneontology.org/amigo/term/GO_1905906
